cyclin E2-CDK2 complex
Canis lupus familiaris, Gene Ontology annotations

A protein complex consisting of cyclin E2 and cyclin-dependent kinase 2 (CDK2). Cyclins are characterized by periodicity in protein abundance throughout the cell cycle. Cyclin-dependent kinases represent a family of serine/threonine protein kinases that become active upon binding to a cyclin regulatory partner.

Identifier: GO:0097135
Parent terms: is a cyclin-dependent protein kinase holoenzyme complex
Aspect: cellular component
Evidence codes: IBA biological aspect of ancestor; IEA electronic annotation

Genes annotated directly (2):
- CDK2 (cyclin dependent kinase 2): part of, IEA
- CCNE2 (cyclin E2): part of, IBA; IEA
